GO term: 1-phosphatidyl-1D-myo-inositol 3,5-bisphosphate metabolic process
Species: Canis lupus familiaris
Database: Gene Ontology annotations
Description: The chemical reactions and pathways involving 1-phosphatidyl-1D-myo-inositol 3,5-bisphosphate.
Identifier: GO:1903100
Synonyms: 1-phosphatidyl-1D-myo-inositol 3,5-bisphosphate metabolism
Parent terms: is a glycerophospholipid metabolic process
Aspect: biological process
Evidence codes: IBA biological aspect of ancestor; IEA electronic annotation

Genes annotated directly (3):
- PIKFYVE (phosphoinositide kinase, FYVE-type zinc finger containing): involved in, IBA; IEA
- FIG4 (FIG4 phosphoinositide 5-phosphatase): involved in, IEA
- VAC14 (VAC14 component of PIKFYVE complex): involved in, IEA
